NONHSAG000098
Homo sapiens, miEAA, NPInter mature

microRNAs (13):
hsa-miR-1249-3p, hsa-miR-145-3p, hsa-miR-188-3p, hsa-miR-18a-3p, hsa-miR-18b-5p, hsa-miR-212-5p, hsa-miR-362-5p, hsa-miR-370-3p, hsa-miR-4735-5p, hsa-miR-493-5p, hsa-miR-5195-3p, hsa-miR-665, hsa-miR-6866-3p
